retromer complex binding
Mus musculus, Gene Ontology annotations

Binding to a retromer complex.

Identifier: GO:1905394
Parent terms: is a protein-containing complex binding
Aspect: molecular function
Evidence codes: IBA biological aspect of ancestor; IEA electronic annotation; ISO sequence orthology; ISS sequence or structural similarity

Genes annotated directly (9):
- Igf2r (insulin-like growth factor 2 receptor): enables, IEA; ISO
- M6pr (mannose-6-phosphate receptor, cation dependent): enables, IBA; IEA; ISO
- Rab7 (RAB7, member RAS oncogene family): enables, ISO
- Rcsd1 (RCSD domain containing 1): enables, IBA
- Slc11a2 (solute carrier family 11 (proton-coupled divalent metal ion transporters), member 2): enables, ISO
- Snx3 (sorting nexin 3): enables, ISS; ISO
- Sort1 (sortilin 1): enables, IEA; ISO
- Tbc1d5 (TBC1 domain family, member 5): enables, IEA; ISO
- Washc2 (WASH complex subunit 2): enables, IBA; ISO
